# regulation of glycolytic process

Organism: Homo sapiens
Source: Harmonizome dataset GO Biological Process Annotations 2025
Set type: biological process
Association: gene-biological process associations from curated gene annotations
Measurement: association by literature curation

Any process that modulates the frequency, rate or extent of glycolysis. (Gene Ontology, GO_0006110)

Genes (43):
ACTN3, APP, ARL2, CBFA2T3, EIF6, EP300, FBP1, FLCN, GAPDHS, GIT1, HDAC4, HIF1A, IFNG, IGF1, INS, INSR, JMJD8, MAP4K2, MIA3, MLST8, MLXIPL, MTOR, NCOR1, NUPR1, OGT,
P2RX7, PPARA, PRKAA1, PRKAA2, PRKAG1, PRKAG2, PRKAG3, PRXL2C, PSEN1, RPTOR, SIRT6, SLC2A6, SLC4A4, TIGAR, TRIM63, UCHL1, ZBTB20, ZBTB7A

Link: http://amigo.geneontology.org/amigo/term/GO:0006110
